GO term: regulation of axon extension
Species: Homo sapiens
Database: Gene Ontology annotations
Description: Any process that modulates the rate, direction or extent of axon extension.
Identifier: GO:0030516
Parent terms: is a regulation of developmental growth; is a regulation of extent of cell growth
Regulates: regulates axon extension
Child terms with annotated genes: negative regulation of axon extension (18); positive regulation of axon extension (37); regulation of axon extension involved in axon guidance (11)
Aspect: biological process
Evidence codes: IDA direct assay; IEA electronic annotation; IMP mutant phenotype; ISS sequence or structural similarity; NAS non-traceable author statement; TAS traceable author statement

Genes annotated directly (10):
- CTTN (cortactin): involved in, ISS; IEA
- SIN3A (SIN3 transcription regulator family member A): involved in, ISS; IEA
- GSK3B (glycogen synthase kinase 3 beta): involved in, ISS
- APOE (apolipoprotein E): involved in, TAS PMID:9622609
- OLFM1 (olfactomedin 1): involved in, ISS
- ABL1 (ABL proto-oncogene 1, non-receptor tyrosine kinase): involved in, IMP (has input CLASP2; occurs in axonal growth cone) PMID:24520051
- DNM2 (dynamin 2): involved in, ISS
- CLASP2 (cytoplasmic linker associated protein 2): involved in, IDA (occurs in axonal growth cone) PMID:24520051
- NRCAM (neuronal cell adhesion molecule): involved in, NAS PMID:8812479
- RAB21 (RAB21, member RAS oncogene family): involved in, IEA

Further genes annotated to more specific terms (57):
- ADCY10 (adenylate cyclase 10)
- ADNP (activity dependent neuroprotector homeobox)
- ANAPC2 (anaphase promoting complex subunit 2)
- ARHGAP4 (Rho GTPase activating protein 4)
- BMPR2 (bone morphogenetic protein receptor type 2)
- CDH1 (cadherin 1)
- CDH2 (cadherin 2)
- CDKL3 (cyclin dependent kinase like 3)
- CDKL5 (cyclin dependent kinase like 5)
- CXCL12 (C-X-C motif chemokine ligand 12)
- DIP2B (DIP2 acetate--CoA ligase B (putative))
- DISC1 (DISC1 scaffold protein)
- DSCAM (DS cell adhesion molecule)
- GDI1 (GDP dissociation inhibitor 1)
- GOLGA4 (golgin A4)
- ISLR (immunoglobulin superfamily containing leucine rich repeat)
- ISLR2 (immunoglobulin superfamily containing leucine rich repeat 2)
- JUP (junction plakoglobin)
- KIAA0319 (KIAA0319)
- L1CAM (L1 cell adhesion molecule)
- LIMK1 (LIM domain kinase 1)
- MACF1 (microtubule actin crosslinking factor 1)
- MAG (myelin associated glycoprotein)
- MAP1B (microtubule associated protein 1B)
- MAP2 (microtubule associated protein 2)
- MAP3K13 (mitogen-activated protein kinase kinase kinase 13)
- MAPT (microtubule associated protein tau)
- MEGF8 (multiple EGF like domains 8)
- MT3 (metallothionein 3)
- NRP1 (neuropilin 1)
- NTN1 (netrin 1)
- PAFAH1B1 (platelet activating factor acetylhydrolase 1b regulatory subunit 1)
- PAK1 (p21 (RAC1) activated kinase 1)
- PLXNA3 (plexin A3)
- PLXNA4 (plexin A4)
- POU4F2 (POU class 4 homeobox 2)
- PTPRS (protein tyrosine phosphatase receptor type S)
- RNF6 (ring finger protein 6)
- RTN4 (reticulon 4)
- RTN4R (reticulon 4 receptor)
- RUFY3 (RUN and FYVE domain containing 3)
- SEMA3A (semaphorin 3A)
- SEMA3G (semaphorin 3G)
- SEMA5A (semaphorin 5A)
- SEMA6C (semaphorin 6C)
- SEMA6D (semaphorin 6D)
- SEMA7A (semaphorin 7A (JohnMiltonHagen blood group))
- SHTN1 (shootin 1)
- SLIT1 (slit guidance ligand 1)
- SMURF1 (SMAD specific E3 ubiquitin protein ligase 1)
- TRIM46 (tripartite motif containing 46)
- TRPC5 (transient receptor potential cation channel subfamily C member 5)
- TRPV2 (transient receptor potential cation channel subfamily V member 2)
- TWF2 (twinfilin actin binding protein 2)
- VEGFA (vascular endothelial growth factor A)
- VIM (vimentin)
- ZFYVE27 (zinc finger FYVE-type containing 27)
